# mitotic DNA replication checkpoint (GO:0033314)

Organism: Caenorhabditis elegans
Source: WormEnrichr library GO Biological Process AutoRIF
Set type: genes linked to the term through PubMed papers that mention both

Genes (13):
atl-1 cdk-1 chk-1 cul-2 cul-4 drh-3 egl-1 htp-3 lig-4 lrr-1 mdh-1 ufd-1 ztf-8
